Organism: Rattus norvegicus
Source: Gene Ontology annotations
Aspect: molecular function
Evidence codes: IEA electronic annotation; ISO sequence orthology

Genes annotated directly (3):
- Glrx3 (glutaredoxin 3): enables, IEA; ISO
- Glrx5 (glutaredoxin 5): enables, IEA; ISO
- Iscu: enables, IEA; ISO

GO term: iron-sulfur cluster chaperone activity
Binding to an iron-sulfur cluster and delivering it to an acceptor molecule.
Identifier: GO:0140132
Synonyms: iron-sulfur cluster carrier activity
Parent terms: is a metallochaperone activity
